GO term: GTPase-dependent fusogenic activity
Species: Drosophila melanogaster
Database: Gene Ontology annotations
Description: A GTPase activity that mediates the joining of two lipid bilayers to form a single membrane.
Identifier: GO:0140523
Synonyms: membrane fusion GTPase activity
Parent terms: is a GTPase activity; is a fusogenic activity
Aspect: molecular function
Evidence codes: IDA direct assay; ISS sequence or structural similarity

Genes annotated directly (2):
- atl (atlastin): enables, IDA PMID:25407413; IDA PMID:38509071
- Opa1 (Optic atrophy 1): enables, ISS
